positive regulation of vascular endothelial growth factor production
Rattus norvegicus, Gene Ontology annotations

Any process that increases or activates the frequency, rate, or extent of production of vascular endothelial growth factor.

Identifier: GO:0010575
Parent terms: is a positive regulation of cytokine production; is a regulation of vascular endothelial growth factor production
Regulates: positively regulates vascular endothelial growth factor production
Aspect: biological process
Evidence codes: IBA biological aspect of ancestor; IEA electronic annotation; IGI genetic interaction; IMP mutant phenotype; ISO sequence orthology; ISS sequence or structural similarity

Genes annotated directly (10):
- Sulf1 (sulfatase 1): involved in, IBA; ISO
- Nodal (nodal growth differentiation factor): acts upstream of, ISO
- Adora2b (adenosine A2B receptor): acts upstream of or within, ISO
- Ptgs2 (prostaglandin-endoperoxide synthase 2): involved in, IMP PMID:9630216
- Cxcl17 (C-X-C motif chemokine ligand 17): involved in, ISS; IBA; IEA; ISO
- Hif1a (hypoxia inducible factor 1 subunit alpha): involved in, IMP PMID:18614764; ISS; ISO
- Stat3 (signal transducer and activator of transcription 3): acts upstream of, ISO
- Sulf2 (sulfatase 2): involved in, IBA; IEA; ISO
- Cyp1b1 (cytochrome P450, family 1, subfamily b, polypeptide 1): involved in, ISS; ISO
- Mir132 (microRNA 132): involved in, IGI with RNAcentral:URS0000028BB8_10116 (part of negative regulation of cellular response to oxidative stress) PMID:29207094; IGI with RNAcentral:URS00006054DA_10116 (part of negative regulation of cellular response to oxidative stress) PMID:29207094

Genes annotated directly: involved in, IEA; ISO (5):
Atf4, Ccbe1, Isl1, Eif2ak3, Gata4

Genes annotated directly: involved in, ISO (16):
C5, Il6, C3, Bsg, Brca1, Flt4, Hpse, C3ar1, Arnt, Il1a, Nox1, Il1b, C5ar1, Rora, Rela, Prl
